# spermatogenic failure 86

Organism: Homo sapiens
Source: Rat Genome Database disease ontology annotations
Evidence codes: IAGP association of genotype and phenotype

A spermatogenic failure characterized by acrosomal defects of the spermatozoa, resulting in oocyte activation deficiency and fertilization failure, that has material basis in homozygous or compound heterozygous mutation in the ACTL7A gene on chromosome 9q31.3.

Genes annotated directly (1):
- ACTL7A (actin like 7A): IAGP from ClinVar; IAGP from OMIM; IAGP from ClinVar PMID:25741868

Identifier: DOID:0070585
Synonyms: SPGF86
Parent terms: is a autosomal recessive disease; is a spermatogenic failure
